Organism: Sus scrofa
Source: Gene Ontology annotations
Aspect: molecular function
Evidence codes: IBA biological aspect of ancestor; IEA electronic annotation

Genes annotated directly (3):
- CSRP1 (cysteine and glycine rich protein 1): enables, IBA
- CSRP2 (cysteine and glycine rich protein 2): enables, IBA
- CSRP3 (cysteine and glycine rich protein 3): enables, IBA; IEA

Genes annotated directly: enables, IEA (5):
- MICALL2 (MICAL like 2)
- MYOZ1 (myozenin 1)
- NFKB1 (nuclear factor kappa B subunit 1)
- PROM1 (prominin 1)
- RELA (RELA proto-oncogene, NF-kB subunit)

Further genes annotated to more specific terms (16):
CACNA1C, PDLIM3, PDLIM5, MYPN, PTPRT, LRRC10, RARA, PDLIM2, PKD2L1, XIRP2, NRAP, SYNPO2, PDLIM4, PDLIM7, PDLIM1, MAGI1

GO term: actinin binding
Binding to actinin, any member of a family of proteins that crosslink F-actin.
Identifier: GO:0042805
Synonyms: capZ binding
Parent terms: is a cytoskeletal protein binding
Child terms with annotated genes: alpha-actinin binding (16)
